abnormal A band morphology
Mus musculus, Mouse Genome Informatics, Mammalian Phenotype annotations of single-gene genotypes

any structural anomaly of the dark-staining region of a sarcomere that is situated between two I bands and marked by partial overlapping of thin (actin) and thick (myosin) filaments; an A band is anisotropic to polarized light and contains the entire length of a single thick filament; its center is traversed by the paler H zone, which in turn contains the M line

Identifier: MP:0030566
Synonyms: abnormal A-band morphology
Parent terms: is a abnormal sarcomere morphology
Child terms with annotated genes: abnormal M line morphology (5); abnormal H zone morphology (1)

Genes whose perturbation gives this phenotype (5):
- Xirp1 (xin actin-binding repeat containing 1): Xirp1<tm1Jl>/Xirp1<tm1Jl> PMID:17766470
- Capn3 (calpain 3): Capn3<Gt(OST141731)Lex>/Capn3<Gt(OST141731)Lex> PMID:15138196
- Bin1 (bridging integrator 1): Bin1<tm1Gcp>/Bin1<tm1Gcp> PMID:12773571
- Myo18a (myosin XVIIIA): Myo18a<tm1b(KOMP)Wtsi>/Myo18a<tm1b(KOMP)Wtsi> PMID:30737279
- Neb (nebulin): Neb<tm1(cre)Chen>/Neb<tm1(cre)Chen> PMID:16769824

Further genes annotated to more specific terms (5):
- Cap2 (cyclase associated actin cytoskeleton regulatory protein 2)
- Lmod2 (leiomodin 2 (cardiac))
- Mybpc3 (myosin binding protein C, cardiac)
- Smarcd3 (SWI/SNF related BAF chromatin remodeling complex subunit D3)
- Ttn (titin)
